BRAF (B-Raf proto-oncogene, serine/threonine kinase)
Homo sapiens, PTMsigDB

Category: kinase substrate sites curated by PhosphoSitePlus

Substrates and sites (9):
- BAD (BCL2 associated agonist of cell death): S99; S75; S118; S134
- BRAF (B-Raf proto-oncogene, serine/threonine kinase): S614; T373
- EEF1A1 (eukaryotic translation elongation factor 1 alpha 1): T88; S21
- EEF1A2 (eukaryotic translation elongation factor 1 alpha 2): S21
- MAP2K1 (mitogen-activated protein kinase kinase 1): S222; S218
- MAP2K2 (mitogen-activated protein kinase kinase 2): S222; S226
- NANOG (Nanog homeobox): S68
- SLC9A1 (solute carrier family 9 member A1): T653
- TTK (TTK protein kinase): S281; S436
